Organism: Danio rerio
Source: Gene Ontology annotations
Aspect: molecular function
Evidence codes: IBA biological aspect of ancestor; IDA direct assay; IEA electronic annotation; ISS sequence or structural similarity

Genes annotated directly (8):
- cyfip1 (cytoplasmic FMR1 interacting protein 1): enables, ISS
- tpma (alpha-tropomyosin): enables, ISS; IBA
- hip1rb (huntingtin interacting protein 1 related b): enables, IBA; IEA
- sptb (spectrin, beta, erythrocytic): enables, IBA; IEA
- ctnna1 (catenin alpha 1): enables, IDA PMID:23788645; IEA; IBA
- actr2b: contributes to, IBA
- actr2a: contributes to, IBA
- shtn1 (shootin 1): enables, ISS

Genes annotated directly: enables, IEA; IBA (27):
- ctnna2 (catenin alpha 2)
- flii
- fscn1b (fascin actin-bundling protein 1b)
- gsna (gelsolin a)
- lcp1 (lymphocyte cytosolic protein 1 (L-plastin))
- myh11a (myosin, heavy chain 11a, smooth muscle)
- myh11b (myosin, heavy chain 11b, smooth muscle)
- myh7 (myosin heavy chain 7)
- myh7ba (myosin, heavy chain 7B, cardiac muscle, beta a)
- myh7bb (myosin, heavy chain 7B, cardiac muscle, beta b)
- myh7l (myosin heavy chain 7-like)
- myh9a (myosin, heavy chain 9a, non-muscle)
- myha (myosin, heavy chain a)
- myhb (myosin, heavy chain b)
- myhz1.1 (myosin, heavy polypeptide 1.1, skeletal muscle)
- myhz1.1l (myosin, heavy polypeptide 1.1, like)
- myhz1.2 (myosin, heavy polypeptide 1.2, skeletal muscle)
- myhz1.3 (myosin, heavy polypeptide 1.3, skeletal muscle)
- nrap (nebulin-related anchoring protein)
- pls1 (plastin 1 (I isoform))
- pls3 (plastin 3 (T isoform))
- scin (scinderin)
- scinlb (scinderin like b)
- shroom1 (shroom family member 1)
- shroom2a (shroom family member 2a)
- shroom4 (shroom family member 4)
- vill (villin-like)

Genes annotated directly: enables, IBA (50):
- abitram
- add1 (adducin 1 (alpha))
- add2 (adducin 2 (beta))
- add3b (adducin 3 (gamma) b)
- aif1l (allograft inflammatory factor 1 like)
- capzb
- cisha (cytokine inducible SH2 containing protein a)
- cnn1b (calponin 1, basic, smooth muscle, b)
- cnn2 (calponin 2)
- coro1ca (coronin 1Ca)
- coro1cb (coronin 1Cb)
- coro2aa (coronin 2Aa)
- coro6 (coronin 6)
- dbnlb (drebrin like b)
- ehbp1 (EH domain binding protein 1)
- fhod1 (formin homology 2 domain containing 1)
- fhod3a (formin homology 2 domain containing 3a)
- fhod3b (formin homology 2 domain containing 3b)
- fmnl1b (formin like 1b)
- fmnl3 (formin like 3)
- gas2b (growth arrest specific 2b)
- gas2l1 (growth arrest specific 2 like 1)
- gas2l2 (growth arrest specific 2 like 2)
- hip1 (huntingtin interacting protein 1)
- iqgap2 (IQ motif containing GTPase activating protein 2)
- lima1b
- limd2 (LIM domain containing 2)
- marcksl1a (MARCKS-like 1a)
- marcksl1b (MARCKS-like 1b)
- micall2b (mical-like 2b)
- mpripa (myosin phosphatase Rho interacting protein a)
- mpripb (myosin phosphatase Rho interacting protein b)
- myo16 (myosin XVI)
- myo9aa (myosin IXAa)
- ppp1r9a (protein phosphatase 1, regulatory subunit 9A)
- ppp1r9ala (protein phosphatase 1 regulatory subunit 9A-like A)
- ppp1r9alb (protein phosphatase 1 regulatory subunit 9A-like B)
- ppp1r9ba (protein phosphatase 1, regulatory subunit 9Ba)
- samd14 (sterile alpha motif domain containing 14)
- si:dkey-238i5.2 (si:dkey-238i5.2)
- si:dkey-40c11.2 (si:dkey-40c11.2)
- sptan1 (spectrin alpha, non-erythrocytic 1)
- syne3 (spectrin repeat containing, nuclear envelope family member 3)
- tagln (transgelin)
- tmem201 (transmembrane protein 201)
- tpm3 (tropomyosin 3)
- triobpa (TRIO and F-actin binding protein a)
- twf2b (twinfilin actin-binding protein 2b)
- xirp1
- xirp2a

Genes annotated directly: enables, IEA (25):
flncb, flnba, myh10, fscn2a, myo6a, zgc:66156, shroom3, flnca, svilc, tln2b, neb, shroom2b, capgb, myh14, tln1, svild, capga, hip1ra, flna, ctnnal1, myo6b, flnbb, myh9b, tln2a, svila

GO term: actin filament binding
Binding to an actin filament, also known as F-actin, a helical filamentous polymer of globular G-actin subunits.
Identifier: GO:0051015
Synonyms: F-actin binding
Parent terms: is a actin binding; is a protein-containing complex binding
